Monkeypox virus ser/thr kinase
Homo sapiens, Enrichr library Virus-Host PPI P-HIPSTer 2020

Set type: human proteins that interact, or are predicted to interact, with a virus or viral protein
Resource: http://phipster.org/

Genes (512):
JAK3, CAMTA2, YWHAE, CSNK1G2, MACF1, ABL1, ASB12, RAB24, ANKRD22, ANKRD26P1, RAD23B, CAMK2B, EIF4A3, EPHA4, DYRK1B, TRIB2, CCNA2, PNCK, CCNYL1, PKN1, DIPK1B, CDK8, STK4, DYRK1A, RPS6KB1,
RBL2, CHUK, NOTCH4, CSNK2A3, ANKRD9, SFN, PKDCC, RPL27A, PRKAA1, TARS1, NUDT12, ITGA4, STK31, TEX14, PTK7, PDPK1, POTEB, ESPNL, RAF1, PRKCA, CSNK1G3, PAICS, DAPK2, BAG3, ANKS3,
ASB6, EP300, ANKRD20A4P, ANKRD34A, STK11, CCNB1, MAST4, CAMKV, CCNP, PRKAR1B, TRPA1, MAP3K19, ANKRD61, CAMK1D, CDK2, ADRB2, ACAP2, AGAP1, RIPK1, RUNX1T1, PPP1R12C, SCYL2, RB1, MUSK, ANKRD29,
ANKRD49, ANKRD20A3P, RPA3, ANKRD37, TNNI1, IRAK1, STK32C, VCAM1, DAPK1, SHF, CDK4, PTK2, GSK3A, EPHA6, PABPC1, AGAP5, ANKRD20A8P, ASB18, DAPK3, EPHA5, NOTCH1, RNASEL, YWHAH, APP, NFKBID,
TNK2, SCYL1, ANKRD20A2P, DDX3X, HSP90AB1, GIN1, ASB7, LRRK2, A8MYG8, ASB15, EZR, POTEA, CSNK2A2, SRMS, CDK5, CSNK1A1, BMPR2, EPS15, LMTK3, NEK9, CCNA1, MAPK3, TRPC5, INVS, MARK2,
SBK2, KDR, ROS1, NUCLEOLIN, CAB39, MAP3K11, MAP4K1, SUMO1, PXK, ARHGAP23, PIM1, PRKACA, BCR, SIK3, GRK4, MAPK4, TSSK3, CCNYL3, PDGFRB, STKLD1, ASB4, IRS1, CAMK1, PRKCE, HSPA8,
TTBK1, ANKRD26, PRKY, PRKCB, ILK, MYC, BTK, CCNT1, ANKRD13C, ANKLE1, GABPB1, Q5T2P9, PSKH1, PLS3, ANKRD20A5P, MAP2K1, KANK4, MAPK12, MAP2K3, EPHA7, EPHB2, FYN, STK25, CDK5R1, RBL1,
PSKH2, FGFR3, ATM, COBL, CCND3, MAP3K7, SCYL3, ANKRD18B, CUL1, ASB10, DIPK2B, SSH2, BRAF, VRK2, GPANK1, MINK1, FER, ANKRD10, CDKL5, MARK3, RSKR, ACVR2B, ANKRD33B, BRSK1, ANKS6,
GTF2B, CSNK1E, PRKCI, TRIM28, CCND1, PRKACB, NFKBIZ, CDK11B, ANKIB1, EPHA10, ZDHHC17, ULK2, GUCY2F, PKM, AAK1, STK3, PAK1, ANKS4B, EPHA8, GRB2, HECTD1, LRRK1, PRKD3, PIK3R1, ANKK1,
ULK1, NEK6, GRK2, GRAPL, TANC2, ANKRD66, PPP1R27, POTEF, COPS5, ASB8, HNRNPH1, POTEH, CAMK2G, SQSTM1, CDK6, CDKL4, SH2B2, ITK, PLK1, GSK3B, ANKRD36, IBTK, TESK2, TBCK, PTK2B,
YWHAG, UBD, CDK5R2, ACVR1, CAMKK2, FEM1A, RET, LILRB1, MYH9, PTK6, SLF1, TNK1, PLEKHA7, CIT, ASZ1, ITPR3, HNRNPA1, RFXANK, BCORL1, FGFR2, CCNL2, ARHGAP32, HIPK4, FES, ERN2,
ANKRD36B, ANKRD35, PAK2, MARK4, JAK2, CCNC, MAP3K4, ULK4, MEF2A, PTPN1, SRPK1, YWHAB, IRS2, LATS1, ANKEF1, YWHAQ, INSR, GRK1, GRK5, MAPK1, NUAK1, SBK1, HGS, VCP, CD8A,
DMPK, STK32A, NEK7, POTEB2, TRPC4, ACVR2A, AKT1, DCLK1, PRKAR2A, PSMD4, SIRT1, TYK2, LATS2, MAPKAPK2, ANKRD55, JAK1, PSMD1, STMN4, CHEK1, RYK, MAP3K2, PLA2G6, UBE2J1, EPHA3, PASK,
PIM3, ROCK2, SBK3, TRIB3, IRAK3, ARAF, ELAVL1, CABLES1, IRAK4, AGAP3, LYN, CCNG1, CAB39L, TESK1, NEK3, MYLK4, ANKRD63, CSNK1G1, MAP2K4, CSNK1A1L, DIPK1A, PDIK1L, VARS1, CDKN2A, MAPK8IP3,
PDPK2P, TTN, MAP3K15, SH2D2A, CAMKK1, TSSK2, WEE2, MAP3K14, EPHA2, SUMO2, FRK, RPS6KL1, PAK4, STK17A, GLIS3, CSK, MAPKAPK5, SRC, MSN, USH1G, MAPK14, POTEG, BLK, PLK3, YWHAZ,
CCNY, STAT1, DSTYK, STAT3, STK40, ASB9, POTED, HNRNPM, AURKA, BARD1, BMX, NEK4, ANKMY2, ASB11, CSNK1D, COQ8A, RPS6KA4, EGFR, ANKDD1B, RAI14, CDK1, FGFR4, SIK2, ANKAR, ARRB2,
NEK5, HACE1, STK32B, ANKDD1A, ANKRD34B, NEK10, ZDHHC13, RECQL4, ASB14, PKN3, CCNG2, ACVR1C, CAMK2A, MMS19, POTEI, POTEM, PFAS, OSBPL1A, CCNO, ESR1, ERBB3, MATK, NRBP2, CCNE1, ALK,
CSNK2A1, MAPK11, CNPPD1, LIMK1, PRKCD, PRKX, PRKCG, ANKRD65, PRKCQ, MAP3K10, CDKL2, MYLK3, BRCA1, FANK1, TEC, NIM1K, STK33, CCNI2, S100A9, TSSK6, UBC, CDK10, MAP3K5, FGR, MAP3K3,
ANKRD50, FN1, MAP3K1, SGK1, PPP1R16A, CCNQP1, PPP1R12A, TGFBR1, MAP3K8, POTEJ, IGF1R, CDK9, ANKRD27, ANKRD36C, RPS6KC1, ANKRD24, MAK, CALM1, MKNK2, TAOK1, A8MQB9, NPM1, GIT2, MAPK15, OXSR1,
UIMC1, MAPK6, TP53, ANKRD31, ESPN, HNRNPA2B1, CTNNB1, HSP90AA1, DCLK2, ABL2, NDUFA9, NTRK1, PHKG2, HSPA4, C1QBP, HIPK1, RPS6KA3, RPS6KA1, NFKB2, AXL, MAPK8IP1, GAB2, IRS4, EPHB3, GRK7,
CTDP1, CUL3, HDAC1, HSPA5, DYRK3, ACVRL1, ATP1B1, CCNYL2, RIPK2, TNNI3K, GABPB2, PRKD1
